# placental growth factor receptor activity

Organism: Mus musculus
Source: Gene Ontology annotations
Aspect: molecular function
Evidence codes: ISO sequence orthology

Combining with placental growth factor (PlGF) receptor ligand and transmitting the signal across the plasma membrane to initiate a change in cell activity.

Genes annotated directly (1):
- Flt1 (FMS-like tyrosine kinase 1): enables, ISO

Identifier: GO:0036332
Synonyms: placental growth factor-activated receptor activity; PlGF-activated receptor activity
Parent terms: is a transmembrane receptor protein tyrosine kinase activity
